Structure: VC5
Species: Caenorhabditis elegans
Database: Alliance of Genome Resources curated wild-type expression
Description: Hermaphrodite specific ventral cord motor neuron innervates vulval muscles and ventral body muscles
Identifier: WBbt:0004613
Parent terms: is a VC neuron; is a serotonergic neuron

Genes expressed here (46):
- acr-14 (AcetylCholine Receptor): (Nematoda Life Stage, in situ reporter) PMID:15780142; (Nematoda Life Stage, in situ reporter) PMID:17612406
- cat-1 (Major facilitator superfamily (MFS) profile domain-containing protein): (Nematoda Life Stage, in situ reporter) PMID:19343207; (Nematoda Life Stage, immunohistochemistry) PMID:9870940
- cca-1 (Voltage-dependent T-type calcium channel subunit alpha): (Nematoda Life Stage, in situ reporter) PMID:28165324
- cdh-3 (Cadherin-3): (Nematoda Life Stage, in situ reporter) PMID:9012534
- ceh-100 (Homeobox domain-containing protein): (L4 larva Ce, expression assay) PMID:32814896
- ceh-20 (Homeobox protein ceh-20): (L4 larva Ce, expression assay) PMID:32814896
- ceh-21 (Homeobox protein ceh-21): (L4 larva Ce, in situ reporter) PMID:32814896
- ceh-30 (Homeobox protein ceh-30): (L4 larva Ce, in situ reporter) PMID:32814896
- ceh-38 (Homeobox protein ceh-38;One cut domain family member): (L4 larva Ce, in situ reporter) PMID:32814896
- ceh-39 (Homeobox protein ceh-39): (L4 larva Ce, in situ reporter) PMID:32814896
- ceh-41 (Homeobox domain-containing protein): (L4 larva Ce, in situ reporter) PMID:32814896
- ceh-44 (Homeobox protein cut-like ceh-44): (L4 larva Ce, expression assay) PMID:32814896
- ceh-48 (One cut domain family member): (L4 larva Ce, in situ reporter) PMID:32814896
- ceh-58 (Homeobox domain-containing protein): (L4 larva Ce, expression assay) PMID:32814896
- ceh-74 (Homeobox domain-containing protein): (L4 larva Ce, in situ reporter) PMID:32814896
- ceh-82 (Homeobox domain-containing protein): (L4 larva Ce, in situ reporter) PMID:32814896
- ceh-88 (Homeobox domain-containing protein): (L4 larva Ce, in situ reporter) PMID:32814896
- ceh-89 (Homeodomain-only protein): (L4 larva Ce, expression assay) PMID:32814896
- coq-8 (Atypical kinase coq-8, mitochondrial): (Nematoda Life Stage, in situ reporter) PMID:16412698
- dsh-1 (DiSHevelled related): (Nematoda Life Stage, in situ reporter) PMID:21912529
- exc-7 (RRM domain-containing protein): (newly molted young adult hermaphrodite Ce, expression assay) PMID:32550450
- fkh-8 (Forkhead box protein pes-1): (newly molted young adult hermaphrodite Ce, in situ reporter) PMID:37449480
- flp-11 (SPLDEEDFAPESPLQ-amide): (Nematoda Life Stage, in situ reporter) PMID:28384151
- fntb-1 (Protein farnesyltransferase subunit beta): (Nematoda Life Stage, in situ reporter) PMID:27300162; (L4 larva Ce, in situ reporter) PMID:27300162
- gon-1 (A disintegrin and metalloproteinase with thrombospondin motifs gon-1;Peptidase M12B domain-containing protein): (adult Ce, in situ reporter) PMID:26218657
- grk-2 (G protein-coupled receptor kinase 2): (Nematoda Life Stage, in situ reporter) PMID:28213524
- ida-1 (Receptor-type tyrosine-protein phosphatase-like ida-1): (Nematoda Life Stage, in situ reporter) PMID:15180830
- kcnl-1 (Calmodulin-binding domain-containing protein): (Nematoda Life Stage, expression assay) PMID:33536214
- lin-11 (Protein lin-11): (L4 larva Ce, expression assay) PMID:32814896; (Nematoda Life Stage, in situ reporter) PMID:24185352; 1 more
- lin-39 (Homeobox protein lin-39): (Nematoda Life Stage, in situ reporter) PMID:35226663; (L4 larva Ce, in situ reporter) PMID:32814896
- lin-41 (Protein lin-41): (Nematoda Life Stage, expression assay) PMID:35622497
- mab-5 (Homeobox protein mab-5): (L4 larva Ce, in situ reporter) PMID:32814896; (Nematoda Life Stage, in situ reporter) PMID:35226663; 1 more
- nhr-60 (Nuclear hormone receptor family member nhr-60): (Nematoda Life Stage, in situ reporter) PMID:17579999
- nlp-7 (Neuropeptide-like protein 7): (Nematoda Life Stage, in situ reporter) PMID:28384151
- nsy-7 (Transcription factor nsy-7): (L4 larva Ce, in situ reporter) PMID:32814896
- pag-3 (Zinc finger protein GFI1 homolog pag-3): (Nematoda Life Stage, immunohistochemistry) PMID:11923211
- plr-1 (putative E3 ubiquitin-protein ligase plr-1): (Nematoda Life Stage, in situ reporter) PMID:25448694
- prkl-1 (LIM zinc-binding domain-containing protein): (Nematoda Life Stage, in situ reporter) PMID:21912529
- ptc-3 (Protein patched homolog 3): (Nematoda Life Stage, in situ reporter) PMID:21215260
- ptps-1 (Putative 6-pyruvoyl tetrahydrobiopterin synthase): (Nematoda Life Stage, in situ reporter) PMID:24353061; (Nematoda Life Stage, in situ reporter) PMID:25808955
- top-1 (DNA topoisomerase 1): (Nematoda Life Stage, in situ reporter) PMID:22452997
- unc-17 (Vesicular acetylcholine transporter unc-17): (Nematoda Life Stage, in situ reporter) PMID:26705699
- unc-4 (Homeobox protein unc-4): (Nematoda Life Stage, in situ reporter) PMID:24348272; (L4 larva Ce, expression assay) PMID:32814896
- unc-62 (Homeobox protein unc-62): (L4 larva Ce, in situ reporter) PMID:32814896
- vang-1 (Vang-like protein): (Nematoda Life Stage, in situ reporter) PMID:21912529
- zag-1 (Zinc finger E-box-binding homeobox protein zag-1): (L4 larva Ce, in situ reporter) PMID:32814896
